GO0070098 chemokine mediated signaling pathway
Homo sapiens, miEAA, miRWalk GO mature

microRNAs (16):
- hsa-miR-24-3p
- hsa-miR-126-5p
- hsa-miR-124-3p
- hsa-miR-21-5p
- hsa-miR-126-3p
- hsa-miR-26b-5p
- hsa-miR-744-3p
- hsa-miR-335-5p
- hsa-miR-125a-5p
- hsa-miR-98-5p
- hsa-miR-146a-5p
- hsa-miR-23a-3p
- hsa-miR-155-5p
- hsa-miR-31-5p
- hsa-miR-23b-3p
- hsa-miR-1-3p
